Matrix metalloproteinase-14 (MMP-14)
Therapeutic Target Database, clinical trial target

Gene: MMP14
Synonyms: Membrane-type-1 matrix metalloproteinase; Membrane-type matrix metalloproteinase 1; MTMMP1; MT1MMP; MT1-MMP; MT-MMP 1; MMP-X1
Class: Peptidase
EC number: EC 3.4.24.80
Function: Activates progelatinase A. Essential for pericellular collagenolysis and modeling of skeletal and extraskeletal connective tissues during development. May be involved in actin cytoskeleton reorganization by cleaving PTK7. Acts as a positive regulator of cell growth and migration via activation of MMP15. Involved in the formation of the fibrovascular tissues in association with pro-MMP2. Cleaves ADGRB1 to release vasculostatin-40 which inhibits angiogenesis. Endopeptidase that degrades various components of the extracellular matrix such as collagen.

Drugs by highest clinical status
Phase 3: Epigallocatechin gallate (inhibitor)
Phase 1/2a: BT1718
Discontinued in Phase 2: GM6001 (inhibitor)
Investigative: DX-2400 (inhibitor); PMID23631440C29e (inhibitor); 2-(biphenyl-4-ylsulfonamido)-N-hydroxyacetamide (inhibitor); 2-(4-bromophenylsulfonamido)-N-hydroxyacetamide (inhibitor); N-hydroxy-2-(4-methoxyphenylsulfonamido)acetamide (inhibitor); UK-356618 (inhibitor); 2-(Biphenyl-4-ylsulfonyl)N-hydroxybenzamide (inhibitor); [2-(Biphenyl-4-sulfonyl)phenyl]acetic Acid (inhibitor); N-Hydroxy-2-(4-phenoxy-benzenesulfonyl)benzamide (inhibitor); SR-973 (inhibitor); IK-862 (inhibitor); MMI270 (inhibitor)
